microRNA set: electron transfer flavoprotein complex (GO:0045251)
Species: Homo sapiens
Database: miEAA, GO Annotations indirect mature

microRNAs (4):
hsa-let-7b-5p, hsa-miR-18a-5p, hsa-miR-25-3p, hsa-miR-92a-3p
